Set: PMC12310040-pone.0329226.s002.pdf-102-KLF12_KLF12
Species: Homo sapiens
Database: Harmonizome dataset Rummagene Transcription Factor Associations 2026
Study: PMC12310040
Set type: transcription factor
Association: gene-transcription factor associations from automated text-mining of biomedical literature
Measurement: association by text-mining

Genes (22):
BHLHA15, DMTF1, ELF2, EMX1, THAP12, YBX1, ZBTB5, ZHX1, ZKSCAN3, ZNF20, ZNF232, ZNF25, ZNF26, ZNF274, ZNF302, ZNF318, ZNF324, ZNF490, ZNF562, ZNF624, ZNF707, ZSCAN20
